# FFAR2

Organism: Homo sapiens
Source: miEAA, miRTarBase mature

microRNAs (20):
- hsa-miR-1247-3p
- hsa-miR-1289
- hsa-miR-1304-3p
- hsa-miR-224-3p
- hsa-miR-3194-3p
- hsa-miR-3198
- hsa-miR-4294
- hsa-miR-4309
- hsa-miR-431-5p
- hsa-miR-4694-3p
- hsa-miR-4695-3p
- hsa-miR-4772-3p
- hsa-miR-522-3p
- hsa-miR-5691
- hsa-miR-6514-5p
- hsa-miR-6736-3p
- hsa-miR-6787-3p
- hsa-miR-6805-3p
- hsa-miR-6890-3p
- hsa-miR-924
